ZBTB2 (Homo sapiens): relations recorded in curated interaction databases

ZBTB2 interacts with ABCD3 (BioGRID) [PMID 33301849]; ABCF2 (BioGRID) [PMID 33301849]; ACIN1 (BioGRID) [PMID 33301849]; AKAP8L (BioGRID) [PMID 33301849]; AKIRIN1 (BioGRID) [PMID 34711951]; AKIRIN2 (BioGRID) [PMID 34711951]; ALYREF (BioGRID) [PMID 33301849]; ANAPC16 (BioGRID) [PMID 33961781]; ANGPTL2 (IntAct/BioGRID) [PMID 28514442, 33961781]; ANKFY1 (DIP) [PMID 27281218]; ARF4 (BioGRID) [PMID 33301849]; ARFGAP2 (BioGRID) [PMID 33961781]; ARHGAP18 (BioGRID) [PMID 33961781]; ARL6IP4 (BioGRID) [PMID 33301849]; ASXL2 (BioGRID) [PMID 33301849]; ATAD1 (BioGRID) [PMID 33301849]; ATAD3B (BioGRID) [PMID 33301849]; ATP1A1 (BioGRID) [PMID 33301849]; ATP2A2 (BioGRID) [PMID 33301849]; ATP5MG (BioGRID) [PMID 33301849]; ATP5PO (BioGRID) [PMID 33301849]; AURKB (BioGRID) [PMID 33301849]; BAG6 (BioGRID) [PMID 33301849]; BAZ1B (BioGRID) [PMID 33301849]; BAZ2A (BioGRID) [PMID 33301849].
ZBTB2 interacts with BCL11A (BioGRID) [PMID 33301849]; BCLAF1 (BioGRID) [PMID 33301849]; BICD2 (BioGRID) [PMID 33301849]; BIRC5 (BioGRID) [PMID 33301849]; BMS1 (BioGRID) [PMID 33301849]; BRD1 (BioGRID) [PMID 33301849]; BRIX1 (BioGRID) [PMID 33301849]; BRPF3 (BioGRID) [PMID 31753913]; BSG (BioGRID) [PMID 33301849]; BTF3L4 (BioGRID) [PMID 33961781]; BYSL (BioGRID) [PMID 33301849]; C1orf35 (BioGRID) [PMID 33301849]; C7orf50 (BioGRID) [PMID 33301849]; CAB39 (BioGRID) [PMID 33961781]; CALCOCO2 (BioGRID) [PMID 33301849]; CAMK2D (IntAct/BioGRID) [PMID 28514442, 33961781]; CARNMT1 (IntAct/BioGRID) [PMID 26186194, 28514442, 33961781]; CBFA2T2 (IntAct/DIP) [PMID 27281218]; CBFA2T3 (DIP) [PMID 27281218]; CBX1 (BioGRID) [PMID 33301849]; CBX5 (BioGRID) [PMID 33301849]; CCAR2 (DIP) [PMID 27281218]; CCDC43 (BioGRID) [PMID 33961781]; CCDC86 (BioGRID) [PMID 33301849]; CCDC88A (DIP) [PMID 27281218].
ZBTB2 interacts with CCT7 (BioGRID) [PMID 33301849]; CCT8 (BioGRID) [PMID 33301849]; CDC5L (BioGRID) [PMID 33301849]; CDCA8 (BioGRID) [PMID 33301849]; CDK11B (BioGRID) [PMID 33301849]; CDK2AP1 (IntAct/BioGRID) [PMID 26496610, 33301849]; CEBPZ (BioGRID) [PMID 33301849]; CENPB (BioGRID) [PMID 33301849]; CHD1 (BioGRID) [PMID 33301849]; CHD3 (BioGRID) [PMID 33301849]; CHD4 (BioGRID) [PMID 33301849]; CHD5 (BioGRID) [PMID 33301849]; CHMP1A (BioGRID) [PMID 33961781]; CHMP2A (BioGRID) [PMID 33961781]; CHMP2B (BioGRID) [PMID 33961781]; CHMP3 (BioGRID) [PMID 33961781]; CHMP4A (BioGRID) [PMID 33961781]; CMSS1 (BioGRID) [PMID 33301849, 33961781]; COIL (BioGRID) [PMID 33301849]; COPA (BioGRID) [PMID 33301849]; COPB1 (BioGRID) [PMID 33301849]; COPB2 (BioGRID) [PMID 33301849]; COX5A (BioGRID) [PMID 33301849]; CREB1 (BioGRID) [PMID 33961781]; CREBBP (BioGRID) [PMID 16051665].
ZBTB2 interacts with CTCF (BioGRID) [PMID 33301849]; CTNNB1 (BioGRID) [PMID 33961781]; DAP3 (BioGRID) [PMID 33301849]; DAXX (IntAct/BioGRID) [PMID 32296183]; DDB1 (BioGRID) [PMID 33301849]; DDOST (BioGRID) [PMID 33301849]; DDX10 (BioGRID) [PMID 33301849]; DDX17 (BioGRID) [PMID 33301849]; DDX18 (BioGRID) [PMID 33301849]; DDX24 (BioGRID) [PMID 33301849]; DDX39B (BioGRID) [PMID 33301849]; DDX50 (BioGRID) [PMID 33301849]; DDX54 (BioGRID) [PMID 33301849]; DHX30 (BioGRID) [PMID 33301849]; DHX37 (BioGRID) [PMID 33301849]; DHX9 (BioGRID) [PMID 33301849]; DIMT1 (BioGRID) [PMID 33301849]; DKC1 (BioGRID) [PMID 33301849]; DNAJA1 (BioGRID) [PMID 33301849]; DNAJC9 (BioGRID) [PMID 33301849]; DNM3 (BioGRID) [PMID 33301849]; DPPA4 (BioGRID) [PMID 26687479]; DTX2 (BioGRID) [PMID 35198878]; DYNLL1 (BioGRID) [PMID 33301849]; EBNA1BP2 (BioGRID) [PMID 33301849].
ZBTB2 interacts with EED (BioGRID) [PMID 33301849]; EFTUD2 (BioGRID) [PMID 33301849]; EHD1 (BioGRID) [PMID 33961781]; EHMT1 (BioGRID) [PMID 33301849]; EIF3J (BioGRID) [PMID 33961781]; EIF6 (BioGRID) [PMID 33301849]; ELAVL1 (BioGRID) [PMID 19322201]; ELP6 (IntAct/BioGRID) [PMID 26186194, 28514442, 33961781]; EMD (BioGRID) [PMID 33301849]; ENSA (BioGRID) [PMID 33961781]; EPB41L2 (BioGRID) [PMID 33961781]; ERH (BioGRID) [PMID 33301849]; ERLIN2 (BioGRID) [PMID 33301849]; ESR1 (BioGRID) [PMID 33301849]; EZH2 (BioGRID) [PMID 33301849]; FAM50A (BioGRID) [PMID 33961781]; FAU (BioGRID) [PMID 33301849]; FKBP3 (BioGRID) [PMID 33961781]; FMR1 (BioGRID) [PMID 33301849]; FOCAD (BioGRID) [PMID 33961781]; FOXJ3 (IntAct/BioGRID) [PMID 25609649]; FXR1 (BioGRID) [PMID 33301849]; FXR2 (BioGRID) [PMID 33301849]; GABARAPL2 (IntAct/BioGRID) [PMID 32296183]; GAR1 (BioGRID) [PMID 33301849].
ZBTB2 interacts with GATAD2A (BioGRID) [PMID 33301849]; GATAD2B (BioGRID) [PMID 33301849]; GLYR1 (BioGRID) [PMID 33301849]; GMEB1 (BioGRID) [PMID 33301849]; GMEB2 (BioGRID) [PMID 33301849]; GNL2 (BioGRID) [PMID 33301849]; GNL3 (BioGRID) [PMID 33301849]; GNL3L (BioGRID) [PMID 33301849]; GPATCH4 (BioGRID) [PMID 33301849]; GRWD1 (BioGRID) [PMID 33301849]; GTPBP4 (BioGRID) [PMID 33301849]; H1-0 (BioGRID) [PMID 33301849]; H1-10 (BioGRID) [PMID 33301849]; H1-2 (BioGRID) [PMID 33301849]; H1-4 (BioGRID) [PMID 33301849]; HDAC1 (IntAct/BioGRID) [PMID 23752268, 26496610, 28514442, 33301849, 33961781]; HDAC2 (IntAct/BioGRID) [PMID 26949739, 33301849]; HMG20A (BioGRID) [PMID 33301849]; HNRNPF (BioGRID) [PMID 33301849]; HNRNPH3 (BioGRID) [PMID 33301849]; HNRNPR (BioGRID) [PMID 33301849]; HOMEZ (BioGRID) [PMID 33301849]; ILF3 (BioGRID) [PMID 33301849]; IMMT (BioGRID) [PMID 33301849]; INCENP (BioGRID) [PMID 33301849].
ZBTB2 interacts with IP6K2 (IntAct/BioGRID) [PMID 32296183]; IRS4 (BioGRID) [PMID 33301849]; KAT5 (IntAct/BioGRID) [PMID 32296183]; KAT6A (BioGRID) [PMID 33301849]; KAT7 (BioGRID) [PMID 33301849]; KIF11 (BioGRID) [PMID 33961781]; KIF14 (BioGRID) [PMID 33301849]; KIF21A (BioGRID) [PMID 33301849]; KIFBP (BioGRID) [PMID 33961781]; KPNA2 (BioGRID) [PMID 33301849]; KPNA5 (BioGRID) [PMID 33301849]; KPNB1 (BioGRID) [PMID 33301849]; KRI1 (BioGRID) [PMID 33301849]; KRR1 (BioGRID) [PMID 33301849]; KRT33B (BioGRID) [PMID 33961781]; LARP7 (BioGRID) [PMID 33961781]; LAS1L (BioGRID) [PMID 33301849]; LBR (BioGRID) [PMID 33301849]; LDLRAP1 (BioGRID) [PMID 33961781]; LHX4 (IntAct/BioGRID) [PMID 32296183]; LIG1 (BioGRID) [PMID 33961781]; LIN28B (BioGRID) [PMID 31970774]; LMNB1 (BioGRID) [PMID 33301849]; LNX1 (IntAct/BioGRID) [PMID 32296183]; LRRC59 (BioGRID) [PMID 33301849].
ZBTB2 interacts with LTV1 (BioGRID) [PMID 33301849]; LUC7L (BioGRID) [PMID 33301849]; LUC7L3 (BioGRID) [PMID 33301849]; LYAR (BioGRID) [PMID 33301849]; MACROH2A2 (BioGRID) [PMID 33301849]; MAGED2 (DIP) [PMID 27281218]; MAGOHB (BioGRID) [PMID 33301849]; MANF (BioGRID) [PMID 33961781]; MARCKS (BioGRID) [PMID 33301849]; MARCKSL1 (BioGRID) [PMID 33301849]; MAX (DIP) [PMID 27281218]; MBD2 (BioGRID) [PMID 33301849]; MBD3 (BioGRID) [PMID 33301849]; MBD3L1 (IntAct/BioGRID) [PMID 26186194, 28514442, 33961781]; MCM7 (BioGRID) [PMID 33301849]; MCTS1 (BioGRID) [PMID 33961781]; MDC1 (IntAct/BioGRID) [PMID 29656893]; MECP2 (BioGRID) [PMID 33301849]; MEOX2 (BioGRID) [PMID 32296183]; MESD (BioGRID) [PMID 33961781]; MGME1 (BioGRID) [PMID 33961781]; MKLN1 (IntAct/BioGRID) [PMID 32296183]; MOS (IntAct/BioGRID) [PMID 32296183]; MOV10 (BioGRID) [PMID 33301849]; MRPL11 (IntAct/BioGRID) [PMID 32296183].
ZBTB2 interacts with MRPL38 (BioGRID) [PMID 33301849]; MRPS11 (BioGRID) [PMID 33301849]; MRPS12 (BioGRID) [PMID 33301849]; MRPS17 (BioGRID) [PMID 33301849]; MRPS18B (BioGRID) [PMID 33301849]; MRPS22 (BioGRID) [PMID 33301849]; MRPS23 (BioGRID) [PMID 33301849]; MRPS25 (BioGRID) [PMID 33301849]; MRPS26 (BioGRID) [PMID 33301849]; MRPS28 (BioGRID) [PMID 33301849]; MRPS34 (BioGRID) [PMID 33301849]; MRPS5 (BioGRID) [PMID 33301849]; MRPS7 (BioGRID) [PMID 33301849]; MRTO4 (BioGRID) [PMID 33301849]; MSH6 (BioGRID) [PMID 33301849]; MTA1 (BioGRID) [PMID 33301849]; MTA2 (BioGRID) [PMID 33301849]; MTA3 (BioGRID) [PMID 33301849]; MTCH2 (BioGRID) [PMID 33301849]; MTF2 (BioGRID) [PMID 33301849]; MTHFD1 (BioGRID) [PMID 33301849]; MYBBP1A (BioGRID) [PMID 33301849]; MYL12B (BioGRID) [PMID 33301849]; NAA25 (BioGRID) [PMID 33961781]; NAP1L1 (BioGRID) [PMID 33301849].
ZBTB2 interacts with NAT10 (BioGRID) [PMID 33301849]; NCOA5 (BioGRID) [PMID 33301849]; NDE1 (BioGRID) [PMID 33961781]; NGDN (BioGRID) [PMID 33301849]; NHP2 (BioGRID) [PMID 33301849]; NIFK (BioGRID) [PMID 33301849]; NIP7 (BioGRID) [PMID 33301849]; NKRF (BioGRID) [PMID 33301849]; NKTR (BioGRID) [PMID 33301849]; NMNAT1 (BioGRID) [PMID 33301849]; NOC3L (BioGRID) [PMID 33301849]; NOL10 (BioGRID) [PMID 33301849]; NOL9 (BioGRID) [PMID 33301849]; NOLC1 (BioGRID) [PMID 33301849]; NOM1 (BioGRID) [PMID 33301849]; NOP14 (BioGRID) [PMID 33301849]; NOP2 (BioGRID) [PMID 33301849]; NOP56 (BioGRID) [PMID 33301849]; NOP58 (BioGRID) [PMID 33301849]; NOTCH1 (IntAct/BioGRID) [PMID 23022380]; NRF1 (BioGRID) [PMID 33301849]; NSA2 (BioGRID) [PMID 33301849]; NSD2 (BioGRID) [PMID 33301849]; NTAQ1 (IntAct/BioGRID) [PMID 28514442, 33961781]; NUMA1 (BioGRID) [PMID 33301849].
ZBTB2 interacts with P4HB (IntAct/BioGRID) [PMID 26186194, 28514442, 33301849, 33961781]; PARK7 (BioGRID) [PMID 33301849]; PARVA (BioGRID) [PMID 33961781]; PBK (BioGRID) [PMID 33961781]; PBRM1 (BioGRID) [PMID 33301849]; PCBP1 (BioGRID) [PMID 33301849]; PCBP3 (BioGRID) [PMID 33301849]; PDCD10 (BioGRID) [PMID 33961781]; PDCD11 (BioGRID) [PMID 33301849]; PDCD2 (BioGRID) [PMID 33961781]; PELP1 (BioGRID) [PMID 33301849]; PGAM5 (BioGRID) [PMID 33301849]; PHB1 (BioGRID) [PMID 33301849]; PHB2 (BioGRID) [PMID 33301849]; PHF14 (BioGRID) [PMID 33301849]; PHF5A (BioGRID) [PMID 33301849]; PHF6 (BioGRID) [PMID 33301849]; PHIP (BioGRID) [PMID 33301849]; PICALM (BioGRID) [PMID 33961781]; PICK1 (IntAct/BioGRID) [PMID 32296183]; PIN1 (IntAct/BioGRID) [PMID 32296183]; PKN2 (BioGRID) [PMID 33961781]; PNN (BioGRID) [PMID 33301849]; POC5 (IntAct) [PMID 35709258]; POGZ (BioGRID) [PMID 33301849].
ZBTB2 interacts with POP1 (BioGRID) [PMID 33301849]; POU5F1 (BioGRID) [PMID 26687479]; PPIA (BioGRID) [PMID 33301849]; PPIG (BioGRID) [PMID 33301849]; PPME1 (BioGRID) [PMID 33961781]; PPP1R12A (BioGRID) [PMID 33961781]; PRDM14 (IntAct/DIP) [PMID 27281218]; PRKCD (BioGRID) [PMID 33961781]; PRKDC (DIP) [PMID 27281218]; PRKRA (BioGRID) [PMID 33301849]; PRPF19 (BioGRID) [PMID 33301849]; PRPF38A (BioGRID) [PMID 33301849]; PRPF40A (BioGRID) [PMID 33301849]; PRPF8 (BioGRID) [PMID 33301849]; PTCD3 (BioGRID) [PMID 33301849]; PUS7 (BioGRID) [PMID 33961781]; PWP1 (BioGRID) [PMID 33301849]; QRSL1 (BioGRID) [PMID 33961781]; RAB10 (BioGRID) [PMID 33301849]; RALY (BioGRID) [PMID 33301849]; RAP1B (BioGRID) [PMID 33301849]; RASSF8 (IntAct/BioGRID) [PMID 26186194, 28514442, 32296183, 33961781]; RBBP4 (BioGRID) [PMID 33301849, 33961781, 37689310]; RBBP7 (IntAct/BioGRID) [PMID 26186194, 28514442, 33301849, 33961781]; RBM28 (BioGRID) [PMID 33301849].
ZBTB2 interacts with RBM8A (BioGRID) [PMID 33301849]; RBMX2 (BioGRID) [PMID 33301849]; RIMKLB (BioGRID) [PMID 33301849]; RMDN3 (BioGRID) [PMID 33301849]; RNF2 (DIP) [PMID 27281218]; RNPS1 (BioGRID) [PMID 33301849]; ROCK1 (BioGRID) [PMID 33961781]; ROCK2 (BioGRID) [PMID 33961781]; RPF2 (BioGRID) [PMID 33301849]; RPL11 (BioGRID) [PMID 33301849]; RPL26 (BioGRID) [PMID 33301849]; RPL26L1 (BioGRID) [PMID 33301849]; RPL36A (BioGRID) [PMID 33301849]; RPL36AL (BioGRID) [PMID 33301849]; RPL39 (BioGRID) [PMID 33301849]; RPL6 (BioGRID) [PMID 33301849]; RPL7L1 (BioGRID) [PMID 33301849]; RPN1 (BioGRID) [PMID 33301849]; RPN2 (BioGRID) [PMID 33301849]; RPS17 (BioGRID) [PMID 33301849]; RPS27 (BioGRID) [PMID 33301849]; RPS7 (BioGRID) [PMID 33301849]; RRP12 (BioGRID) [PMID 33301849]; RRP1B (BioGRID) [PMID 33301849]; RRS1 (BioGRID) [PMID 33301849].
ZBTB2 interacts with RSF1 (BioGRID) [PMID 33301849]; RSL1D1 (BioGRID) [PMID 33301849]; RTF2 (BioGRID) [PMID 33961781]; RWDD4 (BioGRID) [PMID 33961781]; SAFB (BioGRID) [PMID 33301849]; SAFB2 (BioGRID) [PMID 33301849]; SAP18 (BioGRID) [PMID 33301849]; SAP30BP (BioGRID) [PMID 33301849]; SBDS (BioGRID) [PMID 33961781]; SBNO1 (BioGRID) [PMID 33961781]; SCAF1 (BioGRID) [PMID 33301849]; SENP3 (BioGRID) [PMID 33301849]; SERBP1 (BioGRID) [PMID 33301849]; SF3A1 (BioGRID) [PMID 33301849]; SF3B1 (BioGRID) [PMID 33301849]; SF3B2 (BioGRID) [PMID 33301849]; SF3B3 (BioGRID) [PMID 33301849]; SFXN1 (BioGRID) [PMID 33301849]; SH2D4A (BioGRID) [PMID 33961781]; SH3GL1 (BioGRID) [PMID 33961781]; SHTN1 (BioGRID) [PMID 33961781]; SLC25A3 (BioGRID) [PMID 33301849]; SLK (BioGRID) [PMID 33961781]; SMARCA1 (BioGRID) [PMID 33301849]; SMARCA5 (BioGRID) [PMID 33301849].
ZBTB2 interacts with SMU1 (BioGRID) [PMID 33301849]; SNRNP200 (BioGRID) [PMID 33301849]; SNRNP27 (BioGRID) [PMID 33301849]; SNRNP70 (BioGRID) [PMID 33301849]; SNRPB (BioGRID) [PMID 33301849]; SNRPC (BioGRID) [PMID 33301849]; SNRPD2 (BioGRID) [PMID 33301849]; SNRPD3 (BioGRID) [PMID 33301849]; SNRPF (BioGRID) [PMID 33301849]; SNTB2 (BioGRID) [PMID 33961781]; SNU13 (BioGRID) [PMID 33301849]; SON (BioGRID) [PMID 33301849]; SOX13 (BioGRID) [PMID 33301849]; SP1 (IntAct/BioGRID) [PMID 25609694]; SRP19 (BioGRID) [PMID 33301849]; SRP68 (BioGRID) [PMID 33301849]; SRP72 (BioGRID) [PMID 33301849]; SRPK1 (BioGRID) [PMID 33301849]; SRPK2 (BioGRID) [PMID 33301849]; SRSF10 (BioGRID) [PMID 33301849]; SRSF12 (BioGRID) [PMID 33301849]; SRSF2 (BioGRID) [PMID 33301849]; SRSF4 (BioGRID) [PMID 33301849]; SRSF5 (BioGRID) [PMID 33301849]; SRSF8 (BioGRID) [PMID 33301849].
ZBTB2 interacts with SSRP1 (BioGRID) [PMID 33301849]; STAT3 (DIP) [PMID 27281218]; STAT6 (IntAct/BioGRID) [PMID 20211142]; STAU1 (BioGRID) [PMID 33301849]; STAU2 (BioGRID) [PMID 33301849]; STK24 (BioGRID) [PMID 33961781]; STK26 (BioGRID) [PMID 33961781]; SUCO (BioGRID) [PMID 33301849]; SUMO1 (IntAct/BioGRID) [PMID 32296183]; SUMO2 (BioGRID) [PMID 19394292]; SUPT16H (BioGRID) [PMID 33301849]; SURF6 (BioGRID) [PMID 33301849]; SUV39H1 (IntAct/BioGRID) [PMID 32296183]; SUZ12 (BioGRID) [PMID 33301849]; SYNCRIP (BioGRID) [PMID 33301849]; TAPT1 (BioGRID) [PMID 33301849]; TBL2 (BioGRID) [PMID 33301849]; TCEA1 (BioGRID) [PMID 33961781]; TCF20 (BioGRID) [PMID 33301849]; TCP1 (BioGRID) [PMID 33301849]; TENT5B (IntAct/BioGRID) [PMID 32296183]; TERF2IP (BioGRID) [PMID 33961781]; TEX10 (BioGRID) [PMID 33301849]; TEX19 (BioGRID) [PMID 33961781]; TFAM (BioGRID) [PMID 33301849].
ZBTB2 interacts with THRAP3 (BioGRID) [PMID 33301849]; TLN1 (BioGRID) [PMID 33961781]; TMC6 (IntAct/BioGRID) [PMID 32296183]; TMPO (BioGRID) [PMID 33301849]; TOMM34 (BioGRID) [PMID 33961781]; TOP1 (BioGRID) [PMID 33301849]; TOP2A (BioGRID) [PMID 33301849]; TOP2B (BioGRID) [PMID 33301849]; TP53 (BioGRID) [PMID 19380588, 33301849]; TP53BP1 (IntAct/BioGRID) [PMID 29656893]; TRA2A (BioGRID) [PMID 33301849]; TRA2B (BioGRID) [PMID 33301849]; TRIM26 (BioGRID) [PMID 33301849]; TTC9C (BioGRID) [PMID 33961781]; TUBB3 (BioGRID) [PMID 33301849]; TXNL4B (BioGRID) [PMID 33961781]; UBE2I (BioGRID) [PMID 32296183]; UBE2O (BioGRID) [PMID 33961781]; UBL4A (BioGRID) [PMID 33301849]; UBLCP1 (BioGRID) [PMID 33961781]; UBTF (BioGRID) [PMID 33301849]; UQCRC1 (BioGRID) [PMID 33301849]; UTP15 (BioGRID) [PMID 33301849]; VDAC1 (BioGRID) [PMID 33301849]; VDAC2 (BioGRID) [PMID 33301849].
ZBTB2 interacts with VDAC3 (BioGRID) [PMID 33301849]; VIM (BioGRID) [PMID 33301849]; WBP4 (BioGRID) [PMID 33961781]; WDR18 (BioGRID) [PMID 33301849]; WDR48 (IntAct/BioGRID) [PMID 19615732]; WDR5 (BioGRID) [PMID 33472061]; XPO1 (BioGRID) [PMID 33301849]; XRCC4 (BioGRID) [PMID 33961781]; YBX3 (BioGRID) [PMID 33301849]; YTHDC1 (BioGRID) [PMID 33301849]; YWHAQ (BioGRID) [PMID 33301849]; ZBTB1 (BioGRID) [PMID 24657165]; ZBTB10 (BioGRID) [PMID 33301849]; ZBTB18 (IntAct/BioGRID) [PMID 32296183]; ZBTB25 (IntAct/BioGRID) [PMID 32296183, 33961781]; ZBTB49 (IntAct/BioGRID) [PMID 32296183]; ZC3H18 (BioGRID) [PMID 33301849]; ZFP91 (BioGRID) [PMID 33301849]; ZMYM3 (BioGRID) [PMID 33301849]; ZMYND19 (IntAct/BioGRID) [PMID 32296183]; ZMYND8 (BioGRID) [PMID 33301849]; ZNF219 (IntAct/BioGRID) [PMID 26186194, 28514442, 33301849, 33961781]; ZNF22 (BioGRID) [PMID 33301849]; ZNF280C (BioGRID) [PMID 33301849]; ZNF326 (BioGRID) [PMID 33301849].
ZBTB2 interacts with ZNF346 (BioGRID) [PMID 33301849]; ZNF512 (BioGRID) [PMID 33301849]; ZNF592 (BioGRID) [PMID 33301849]; ZNF639 (IntAct/BioGRID) [PMID 32296183, 33301849, 33961781]; ZNF687 (BioGRID) [PMID 33301849]; ZNF768 (BioGRID) [PMID 33301849].